mcm complex
Homo sapiens, Harmonizome dataset GO Cellular Component Annotations 2015

A hexameric protein complex required for the initiation and regulation of DNA replication. (Gene Ontology, GO_0042555)

Link: http://amigo.geneontology.org/amigo/term/GO:0042555
Set type: cellular component

Genes (11):
MCM5 TONSL MCM8 MCM2 MCM3 MCMBP MCM6 MCM7 MCM4 MCM9 MMS22L
